# GO0051057 positive regulation of small gtpase mediated signal transduction

Organism: Mus musculus
Source: miEAA, miRWalk GO mature

microRNAs (7):
- mmu-miR-15a-5p
- mmu-miR-26a-5p
- mmu-miR-425-5p
- mmu-miR-758-3p
- mmu-miR-340-5p
- mmu-miR-181a-5p
- mmu-miR-297a-5p
